# GGA3

Organism: Homo sapiens
Source: miEAA, miRTarBase mature

microRNAs (38):
hsa-let-7a-5p, hsa-let-7b-5p, hsa-let-7c-5p, hsa-let-7d-5p, hsa-let-7e-5p, hsa-let-7f-5p, hsa-let-7g-5p, hsa-let-7i-5p, hsa-miR-103a-3p, hsa-miR-1265, hsa-miR-15a-5p, hsa-miR-15b-5p, hsa-miR-16-5p, hsa-miR-195-5p, hsa-miR-196a-5p, hsa-miR-196b-5p, hsa-miR-199a-3p, hsa-miR-199b-3p, hsa-miR-214-5p, hsa-miR-222-5p, hsa-miR-224-3p, hsa-miR-2392, hsa-miR-23a-3p, hsa-miR-26b-5p, hsa-miR-302c-5p,
hsa-miR-3129-5p, hsa-miR-3143, hsa-miR-3691-3p, hsa-miR-423-5p, hsa-miR-4458, hsa-miR-4500, hsa-miR-451b, hsa-miR-522-3p, hsa-miR-615-3p, hsa-miR-6735-3p, hsa-miR-744-5p, hsa-miR-936, hsa-miR-98-5p
